Protein C measurement
Homo sapiens, DisGeNET, all sources

UMLS: C0919677
Class: Laboratory Procedure

Score 0.1 to 0.3 (62):
- AHCY (adenosylhomocysteinase)
- ASIP (agouti signaling protein)
- EPB41L1 (erythrocyte membrane protein band 4.1 like 1)
- ERCC3 (ERCC excision repair 3, TFIIH core complex helicase subunit)
- F5 (coagulation factor V)
- GCKR (glucokinase regulator)
- GGT7 (gamma-glutamyltransferase 7)
- GSS (glutathione synthetase)
- EIF6 (eukaryotic translation initiation factor 6)
- MYO7B (myosin VIIB)
- PROC (protein C, inactivator of coagulation factors Va and VIIIa)
- SPAG4 (sperm associated antigen 4)
- GDF5 (growth differentiation factor 5)
- EIF2S2 (eukaryotic translation initiation factor 2 subunit beta)
- CPNE1 (copine 1)
- BAZ1B (bromodomain adjacent to zinc finger domain 1B)
- NFS1 (NFS1 cysteine desulfurase)
- CBFA2T2 (CBFA2/RUNX1 partner transcriptional co-repressor 2)
- RBM39 (RNA binding motif protein 39)
- DNAJC6 (DnaJ heat shock protein family (Hsp40) member C6)
- RBM12 (RNA binding motif protein 12)
- PROCR (protein C receptor)
- MAP3K2 (mitogen-activated protein kinase kinase kinase 2)
- MMP24 (matrix metallopeptidase 24)
- CEP250 (centrosomal protein 250)
- GPN1 (GPN-loop GTPase 1)
- DLGAP4 (DLG associated protein 4)
- RALY (RALY heterogeneous nuclear ribonucleoprotein)
- SLC4A1AP (solute carrier family 4 member 1 adaptor protein)
- NCOA6 (nuclear receptor coactivator 6)
- AAR2 (AAR2 splicing factor)
- TRPC4AP (transient receptor potential cation channel subfamily C member 4 associated protein)
- PHF20 (PHD finger protein 20)
- SCAND1 (SCAN domain containing 1)
- ERGIC3 (ERGIC and golgi 3)
- UQCC1 (ubiquinol-cytochrome c reductase complex assembly factor 1)
- IWS1 (interacts with SUPT6H, CTD assembly factor 1)
- EDEM2 (ER degradation enhancing alpha-mannosidase like protein 2)
- ACSS2 (acyl-CoA synthetase short chain family member 2)
- NDRG3 (NDRG family member 3)
- MYH7B (myosin heavy chain 7B)
- TP53INP2 (tumor protein p53 inducible nuclear protein 2)
- FER1L4 (fer-1 like family member 4 (pseudogene))
- ITCH (itchy E3 ubiquitin protein ligase)
- SPATA31H1 (SPATA31 subfamily H member 1)
- ZNF512 (zinc finger protein 512)
- CHMP4B (charged multivesicular body protein 4B)
- PIGU (phosphatidylinositol glycan anchor biosynthesis class U)
- SACK1C (scaffolding CK1 anchoring protein C)
- MTCL2 (microtubule crosslinking factor 2)
- RPL36P4 (ribosomal protein L36 pseudogene 4)
- ROMO1 (reactive oxygen species modulator 1)
- C20orf173 (chromosome 20 open reading frame 173)
- CNBD2 (cyclic nucleotide binding domain containing 2)
- MDGA2 (MAM domain containing glycosylphosphatidylinositol anchor 2)
- CYP27C1 (cytochrome P450 family 27 subfamily C member 1)
- GDF5-AS1 (GDF5 antisense RNA 1)
- LINC01460 (long independently transcribed non-coding RNA 1460)
- MAP3K2-DT (MAP3K2 divergent transcript)
- MMP24OS (MMP24 opposite strand)
- RALY-AS1 (RALY antisense RNA 1)
- ZNF341-AS1 (ZNF341 antisense RNA 1)
